GOBP_NEGATIVE_REGULATION_OF_DEVELOPMENTAL_GROWTH
Homo sapiens, MSigDB 2026.2.Hs, GO biological process

negative regulation of developmental growth

Exact source: GO:0048640

Members (67):
- ABHD17A (abhydrolase domain containing 17A, depalmitoylase)
- ARHGAP4 (Rho GTPase activating protein 4)
- BBS2 (Bardet-Biedl syndrome 2)
- BCL11A (BCL11 transcription factor A)
- CAV3 (caveolin 3)
- CDH1 (cadherin 1)
- CDKL3 (cyclin dependent kinase like 3)
- CDKN1A (cyclin dependent kinase inhibitor 1A)
- CDKN1B (cyclin dependent kinase inhibitor 1B)
- CFL1 (cofilin 1)
- CTDP1 (CTD phosphatase 1)
- DCC (DCC netrin 1 receptor)
- DIP2B (DIP2 acetate--CoA ligase B (putative))
- DUSP10 (dual specificity phosphatase 10)
- EPHA7 (EPH receptor A7)
- FGF13 (fibroblast growth factor 13)
- FGFR3 (fibroblast growth factor receptor 3)
- FOXP1 (forkhead box P1)
- G6PD (glucose-6-phosphate dehydrogenase)
- GDF15 (growth differentiation factor 15)
- GNAS (GNAS complex locus)
- GSK3A (glycogen synthase kinase 3 alpha)
- KCNK2 (potassium two pore domain channel subfamily K member 2)
- KIAA0319 (KIAA0319)
- MAG (myelin associated glycoprotein)
- MAP2 (microtubule associated protein 2)
- MIR1-1 (microRNA 1-1)
- MIR199A1 (microRNA 199a-1)
- MIR199B (microRNA 199b)
- MIR200B (microRNA 200b)
- MIR25 (microRNA 25)
- MIR873 (microRNA 873)
- MSTN (myostatin)
- MT3 (metallothionein 3)
- MYOZ1 (myozenin 1)
- NOG (noggin)
- OSTN (osteocrin)
- PAK1 (p21 (RAC1) activated kinase 1)
- PPARA (peroxisome proliferator activated receptor alpha)
- PTCH1 (patched 1)
- PTEN (phosphatase and tensin homolog)
- PTPRS (protein tyrosine phosphatase receptor type S)
- RBP4 (retinol binding protein 4)
- RGMA (repulsive guidance molecule BMP co-receptor a)
- RGS2 (regulator of G protein signaling 2)
- RGS4 (regulator of G protein signaling 4)
- RNF6 (ring finger protein 6)
- RTN4 (reticulon 4)
- RTN4R (reticulon 4 receptor)
- SEMA3G (semaphorin 3G)
- SEMA5A (semaphorin 5A)
- SEMA6C (semaphorin 6C)
- SEMA6D (semaphorin 6D)
- SLC6A4 (solute carrier family 6 member 4)
- SLIT1 (slit guidance ligand 1)
- SPP1 (secreted phosphoprotein 1)
- TBX5 (T-box transcription factor 5)
- TOMM70 (translocase of outer mitochondrial membrane 70)
- TP73 (tumor protein p73)
- TRIM46 (tripartite motif containing 46)
- ULK1 (unc-51 like autophagy activating kinase 1)
- ULK2 (unc-51 like autophagy activating kinase 2)
- VGLL4 (vestigial like family member 4)
- WWC1 (WW and C2 domain containing 1)
- WWC2 (WW and C2 domain containing 2)
- WWC3 (WWC family member 3)
- YY1 (YY1 transcription factor)
